Gene list: DG(14:1n5/0:0/14:1n5)
Species: Homo sapiens
Database: Harmonizome dataset HMDB Metabolites of Enzymes
Link: http://www.hmdb.ca/metabolites/HMDB56134
Set type: metabolite
Association: protein-metabolite associations by manual literature curation
Measurement: association by literature curation

Genes (108):
AGK, AKAP13, ARAF, ARHGAP29, ARHGAP45, ARHGEF2, ARHGEF28, AWAT1, AWAT2, BRAF, CDC42BPA, CDC42BPB, CDC42BPG, CDIPT, CDS1, CDS2, CEL, CHPT1, CIT, DAGLA, DAGLB, DEF8, DGAT1, DGAT2, DGAT2L6,
DGKA, DGKB, DGKD, DGKE, DGKG, DGKH, DGKI, DGKK, DGKQ, GAL3ST1, GMIP, KSR1, KSR2, LIPC, LIPE, LIPF, LIPG, LPL, MOGAT1, MOGAT2, MOGAT3, MYO9B, PCYT1A, PGS1, PITPNM1,
PLCB1, PLCB2, PLCB3, PLCB4, PLCD1, PLCD3, PLCD4, PLCE1, PLCG1, PLCG2, PLCH1, PLCH2, PLCZ1, PLEKHM1, PLEKHM3, PLPP1, PLPP2, PLPP3, PNLIP, PNLIPRP1, PNLIPRP2, PNLIPRP3, PNPLA2, PNPLA3, PNPLA4,
PRKCA, PRKCB, PRKCD, PRKCE, PRKCG, PRKCH, PRKCI, PRKCQ, PRKCZ, PRKD1, PRKD2, PRKD3, RAF1, RAPGEF2, RASGRP1, RASGRP2, RASGRP4, RASSF1, ROCK1, ROCK2, SGMS1, SGMS2, SLC27A1, STAC3, TNS2,
TRPC3, TRPC6, TRPC7, UNC13A, UNC13B, UNC13C, VAV2, VAV3
